# protein-N-terminal-glutamate acetyltransferase activity

Organism: Candida dubliniensis CD36
Source: Gene Ontology annotations
Aspect: molecular function
Evidence codes: IEA electronic annotation

Catalysis of the reaction: acetyl-CoA + N-terminal L-glutamate in peptide = CoA + N-acetyl-L-glutamate-peptide.

Genes annotated directly (1):
- CD36_35294 (peptide alpha-N-acetyltransferase complex A subunit): enables, IEA

Identifier: GO:1990190
Synonyms: peptide-glutamate-alpha-N-acetyltransferase activity; protein-N-terminal-glutamate-alpha-N-acetyltransferase activity
Parent terms: is a protein-N-terminal amino-acid acetyltransferase activity
